Organism: Homo sapiens
Source: Enrichr library UK Biobank GWAS v1
Set type: genes mapped to variants associated with a trait
Resource: https://www.ukbiobank.ac.uk/tag/gwas/

Genes (417):
LY75, MAPK4, CENPW, CDK6, RHBDD2, ADGRL4, GCKR, SF3B5, SERF1B, CA8, EVI5, COL11A2, PLK2, PDLIM1, NEURL4, KDM6B, SPHK2, CPEB4, KDELR2, GSG1L, ERH, ZNF423, SCUBE3, TMEM87B, TTLL4,
FLT3, NLRP3, ITSN2, RPL6, PTPRN, REEP3, RCBTB1, PSTPIP1, TNXB, PRL, MS4A2, CEPT1, KRI1, CIC, TRIM27, MLXIPL, CCDC71L, ETS1, MYO1G, POGLUT3, EXOC3L2, TERT, JMJD6, KCNG2, WAC,
ZFP36L2, CXADR, RREB1, MAP3K5, SOAT2, ZNF184, ARK2N, MSRA, PPM1E, DHRS12, NUFIP2, FANCA, TNS4, SBF2, RBPMS, LMNA, PREX1, SPPL2C, CD33, IL1RN, CPS1, MEF2D, SPPL2A, PPCDC, FAM53B,
EDNRA, SALL1, MKLN1, DDX6, ATXN1, ERG, RPS6KB1, ATF7, STXBP6, SEC16A, SETBP1, SIRPB1, IGF1R, MAFB, FAM228A, TBC1D8, TMEM161B, MAST2, CDC42SE2, TEX15, ATP13A1, SKAP1, HTT, CD300LF, ZNF322,
GTF2A1, RPP21, TAGAP, INPP5E, GLG1, H1-10, BABAM2, KIT, AZIN1, DPYSL5, TGOLN2, TRIM37, PLXNB1, GC, RERE, VMP1, ERAP2, GABPB1, DOCK6, RPAIN, PLAUR, CBX7, THADA, LRBA, LRRC25,
VEGFA, MED20, NUP160, CDC42BPA, NHERF1, RTCB, PKN3, ERI1, FTO, TMEM174, RAB27B, SNX24, CCDC63, VLDLR, RASSF3, RBMS1, BLK, HLX, PPP2R2A, CARINH, KDM4B, ITGA4, BRD3, MAML1, COX18,
SCGN, PRUNE2, MARCHF7, CDKAL1, HLA-G, FURIN, UGCG, DOCK8, CNNM2, IL17RA, CRK, CDK10, C2orf42, WDR26, CCND2, LINC01565, IL38, ARL17B, FCN1, EHD3, SSH2, TULP3, SNX2, PTPRJ, LINGO1,
COPS8, VSIR, CD226, SIRAL1, REST, USP34, DTHD1, MED1, RASA2, GRK4, SURF6, UBR2, MYO1C, GYPA, TEAD1, CXCL12, ENO1, CMIP, KMT5A, SPTBN1, PTPN22, SERF1A, TBC1D14, MEAK7, TMEM120B,
WNT3, ZCCHC2, RPRD2, ANKRD17, FADS1, ZKSCAN5, IRF2BP2, SH2B3, CSF3R, SOX17, YEATS4, HELLS, NOSTRIN, PPP2R2D, ZNF786, BRI3, SMARCA5, SPINK2, CXCR2, E2F2, ZNF516, BDP1, CERS5, FARP2, PKIA,
IL6, RABEP1, ACKR2, PLEKHM1, MPO, BRAP, ADAMTS4, LZIC, ZFPM2, NDST1, PARP8, CSMD1, MED24, HLA-DQA1, GJA1, TMSB4X, PGBD1, FRAT2, PRKAB1, FGFBP3, ARHGAP27, GOLGA6L4, SLFN12L, BRCA1, CCDC125,
LEPR, PKIB, HMGA2, JAML, AKAP11, NDFIP1, ZBTB12, B4GALNT2, SLC2A1, DNAJC13, IKZF1, ZBTB16, IRF8, GSK3B, CD164, SLC9A7, FGB, SLC9D1, TBL2, ZNF366, RETREG3, ELF4, IGF2BP3, ZBTB22, GLCCI1,
HLA-A, AK3, CSF3, CLEC4M, FNDC3A, CXXC4, USP47, NDUFAF1, MYRF, PRORP, SETD2, ILDR2, OBP2B, JMJD1C, NEK6, LYZ, GSDMC, ADRB2, TRIB1, LIPA, PSMG1, RAD51B, CREB5, ZNF292, HBS1L,
IFIH1, NOXRED1, LIME1, NIT1, LAPTM5, RUNX3, TET2, P4HA2, SMG6, RRAGC, HNRNPK, SLC25A24, ACVRL1, OR14J1, FAM9A, FCGR2B, FAM53A, SLC11A2, PCLAF, NTN5, STXBP5, PLCB1, PSMD3, PTEN, CYP21A2,
FKBP15, HAVCR1, MSI2, H4C4, BCL2L11, IFITM2, SLC22A5, TMEM266, PTPN11, TMEM106A, NCLN, CD101, SCD5, CDH15, DIP2B, SLC39A9, CCZ1, MAP4K4, FCGR3B, ACKR1, SREBF1, PRDX5, PIGL, MYCT1, PSMC3,
FRAT1, BBX, RIN3, MBD2, ATP6V0D2, NABP1, IER3, DENND4A, ZNF398, ATF1, SLC45A4, DYRK1A, ST3GAL6, SPI1, SMIM8, BCL2L13, HNF4A, UBE2I, COX7C, CD34, DNMT1, WDR97, ZDHHC18, TNFRSF10C, RPS3A,
EEIG1, PLPP3, HLA-C, ARHGAP23, TNFSF13B, GNA12, LYN, PXYLP1, RAB33A, TRIB2, SPRED2, DRG1, BCL2, KITLG, PREX2, OR10C1, CHD7, PRTFDC1, KRABD4, PCGF3, ZKSCAN4, NID1, CXCL2, EHD4, ABCA7,
IQSEC2, KLHL29, CD46, RP1L1, DNAJC12, H2BC13, CELA3B, VKORC1L1, CHSY1, NT5C2, KIAA1614, TTC39C, SLMAP, TRAP1, NUDT14, ZGPAT, PAK2

Gene set: Neutrophill count 30140 raw
